Disease: frontotemporal dementia 2
Species: Xenopus laevis
Database: Alliance of Genome Resources disease annotations
Description: A frontotemporal dementia characterized by variable phenotypic expression typically including social, behavioral, or language deterioration, rather than memory or motor deficits and the presence of TARDBP-positive inclusions that has material basis in mutation in the GRN gene on chromosome 17q21.31.
Identifier: DOID:0060672
Synonyms: frontotemporal dementia with TDP43 inclusions, GRN-related; frontotemporal lobar degeneration with ubiquitin positive inclusions; FTD2; FTD-GRN; FTD-PGRN; FTDU
Parent terms: is a autosomal dominant disease; is a autosomal recessive disease; is a frontotemporal dementia
Evidence codes: IEA electronic annotation

Associated genes (3):
- tardbp.S (TAR DNA binding protein S homeolog): implicated via orthology, IEA based on TARDBP (Hsa)
- grn.L (granulin L homeolog): marker via orthology, IEA based on GRN (Hsa)
- tardbp.L (TAR DNA binding protein L homeolog): implicated via orthology, IEA based on TARDBP (Hsa)
